# negative regulation of iron ion import across plasma membrane

Organism: Macaca mulatta
Source: Gene Ontology annotations
Aspect: biological process
Evidence codes: IEA electronic annotation

Any process that stops, prevents or reduces the frequency, rate or extent of iron ions import across plasma membrane.

Genes annotated directly (1):
- ISCU (iron-sulfur cluster assembly enzyme): involved in, IEA

Identifier: GO:1904439
Parent terms: is a negative regulation of iron ion transmembrane transport; is a regulation of iron ion import across plasma membrane
Regulates: negatively regulates iron ion import across plasma membrane
